GO term: eye blink reflex
Species: Rattus norvegicus
Database: Gene Ontology annotations
Description: The reflex process in which a mechanical stimulus applied to the eye elicits a response of the eyelid closing.
Identifier: GO:0060082
Synonyms: nictitating membrane reflex
Parent terms: is a reflex
Aspect: biological process
Evidence codes: IEP expression pattern; ISO sequence orthology

Genes annotated directly (2):
- Cacng2 (calcium voltage-gated channel auxiliary subunit gamma 2): involved in, IEP PMID:21319893
- Kcnma1 (potassium calcium-activated channel subfamily M alpha 1): acts upstream of or within, ISO
